# childhood-onset asthma

Organism: Xenopus tropicalis
Source: Alliance of Genome Resources disease annotations
Evidence codes: IEA electronic annotation

A chronic asthma that is characterized by first presentation in early childhood.

Associated genes (23):
- adrb2 (adrenoceptor beta 2): implicated via orthology, IEA based on ADRB2 (Hsa)
- ctnna3 (catenin alpha 3): implicated via orthology, IEA based on CTNNA3 (Hsa)
- cyp27b1 (cytochrome P450 family 27 subfamily B member 1): implicated via orthology, IEA based on CYP27B1 (Hsa)
- dennd1b (DENN/MADD domain containing 1B): implicated via orthology, IEA based on DENND1B (Hsa)
- edn1 (endothelin 1): marker via orthology, IEA based on EDN1 (Hsa)
- gc (group-specific component (vitamin D binding protein)): marker via orthology, IEA based on GC (Hsa)
- glcci1 (glucocorticoid induced 1): implicated via orthology, IEA based on GLCCI1 (Hsa)
- havcr1 (hepatitis A virus cellular receptor 1): implicated via orthology, IEA based on TIMD4 (Hsa)
- hlx (H2.0 like homeobox): implicated via orthology, IEA based on HLX (Hsa)
- ikzf3 (IKAROS family zinc finger 3): implicated via orthology, IEA based on IKZF3 (Hsa)
- LOC100488106 (peptidyl-prolyl cis-trans isomerase): marker via orthology, IEA based on PPIA (Hsa)
- LOC100494615 (ovomucoid): implicated via orthology, IEA based on SPINK5 (Hsa)
- nfkbia (NFKB inhibitor alpha): implicated via orthology, IEA based on NFKBIA (Hsa)
- npsr1 (neuropeptide S receptor 1): implicated via orthology, IEA based on NPSR1 (Hsa)
- ppia (peptidylprolyl isomerase A (cyclophilin A)): marker via orthology, IEA based on PPIA (Hsa)
- rcbtb1 (regulator of chromosome condensation (RCC1) and BTB (POZ) domain containing protein 1): implicated via orthology, IEA based on RCBTB1 (Hsa)
- rora (RAR related orphan receptor A): implicated via orthology, IEA based on RORA (Hsa)
- sema3d (semaphorin 3D): implicated via orthology, IEA based on SEMA3D (Hsa)
- stip1 (stress induced phosphoprotein 1): implicated via orthology, IEA based on STIP1 (Hsa)
- tbx21 (T-box 21): implicated via orthology, IEA based on TBX21 (Hsa)
- trpa1 (transient receptor potential cation channel, subfamily A, member 1): implicated via orthology, IEA based on TRPA1 (Hsa)
- vdr (vitamin D receptor): marker via orthology, IEA based on VDR (Hsa)
- zpbp2 (zona pellucida binding protein 2): implicated via orthology, IEA based on ZPBP2 (Hsa)

Identifier: DOID:0080815
Synonyms: childhood asthma
Parent terms: is a chronic asthma
